behavioral response to ethanol
Caenorhabditis elegans, Gene Ontology annotations

Any process that results in a change in the behavior of an organism as a result of an ethanol stimulus.

Identifier: GO:0048149
Synonyms: behavioural response to ethanol
Parent terms: is a adult behavior; part of response to ethanol
Aspect: biological process
Evidence codes: IMP mutant phenotype

Genes annotated directly (3):
- npr-1 (Neuropeptide receptor npr-1): involved in, IMP PMID:15182714
- seb-3 (G_PROTEIN_RECEP_F2_4 domain-containing protein): involved in, IMP PMID:22853648
- slo-1 (BK channel;Calcium-activated potassium channel slo-1): involved in, IMP PMID:14675531
